Organism: Streptococcus pyogenes
Source: iModulonDB, dataset modulome
Method: independent component analysis of an RNA expression compendium
Expression variance explained: 0.69%

Member genes:
- XK27_01125 (SP5448_00745): transposase [Replication, recombination and repair]
- SP5448_00995: hypothetical protein [Function unknown]
- SP5448_01130: MarR family transcriptional regulator [Transcription]
- XK27_09600 (SP5448_01135): multidrug ABC transporter ATP-binding protein [Defense mechanisms]
- XK27_09605 (SP5448_01140): multidrug ABC transporter permease [Defense mechanisms]
- SP5448_01660: Cro/Cl family transcriptional regulator [Transcription]
- int3 (SP5448_02205): recombinase [Replication, recombination and repair]
- SP5448_03465: integrase [Replication, recombination and repair]
- SP5448_07375: dihydroxyacetone kinase [Function unknown]

iModulon: Unc_12 iModulon
Category: Uncharacterized
